PRDM4 (PR/SET domain 4)
Homo sapiens, ChEA3 tissue library, other lower GI

Content: genes co-expressed with the factor in samples of this tissue

Co-expressed genes (300):
PARP4, TET3, ANKFY1, TAF1, FBXW11, SPTLC1, ITFG1, POGK, ZNF211, RGP1, BICRAL, MARF1, WASHC5, OXSR1, CUL4A, EIF2AK3, ATP2A2, RBM5, UNC13B, RIC1, OSBP, AREL1, RALGAPB, ARNT, XPO7,
TRIM44, MED14, WDR11, MCFD2, DOCK1, PTPRM, ECPAS, EFCAB14, CSNK2A1, RP11-568K15.1, CCDC6, SEPTIN2, YEATS2, EPB41L5, TRAPPC10, ARHGAP21, PTPN9, NUP98, ZNF410, TUBGCP3, FOXJ3, WASHC2C, SLC71A2, TAF5L, INO80,
AMMECR1L, MTOR, SEC24B, JAK1, RNF14, CDC42BPA, GTF2I, DNAJC13, ELP1, GPBP1L1, ZBTB5, FAM168A, MCMBP, RCOR1, BLTP2, GOLGA5, MTMR3, PTPN21, CTNND1, UHRF2, NBPF8, NSF, GPR107, COPB2, ATG2B,
SNX19, DDX42, TRAPPC11, WASH5P, EIF4G2, PPP4R1, ADNP, MAPK1, PHB1P9, EIF4EBP2, MORC2, ATXN1L, CAPRIN1, TRIM39, ZBTB40, CH17-472G23.4, MIA3, KDM3B, PGM3, TSC1, XYLT1, MAP3K4, HIVEP2, SEC24D, OSBPL9,
KIDINS220, ZRANB1, NUP133, ENTPD4, KANK1, MAPK14, STXBP5, EP300, AP1G1, YLPM1, ITPRID2, EPG5, RAB11FIP1P1, MLLT10, GLE1, RAB6A, ATXN7L3B, ATMIN, RBM33, SEC31A, WAC, HMGN4, KIF13A, UNC119B, ASXL2,
ICE1, ZMYM4, TASOR2, RYK, DCTN5, CSNK1A1, RPL23AP42, ELMO2, KDM3A, DDX47, RPRD1B, GPATCH2L, MBOAT1, TAB2, SP1, TJP1, DGKG, EHBP1, AC024560.3, MED13L, PIP5K1A, CASC3, ATP2C1, BTBD1, ZNF75D,
ATG16L1, NOMO3, GSPT1, ZNF304, PEX1, USP24, DCAF1, EXD2, GALNT11, COG3, NR2C2, TRANK1, SLC9D1, CSRNP2, IQGAP1, ZNF623, RBL2, CUL3, ATP10D, WDFY3, HEATR5B, FBXO38, CTD-2331H12.8, PTPRK, TAB3,
CH17-5A7.1, SNX1, ADAR, ZNF28, UBE4A, API5, PDE8A, ANKRD40, SMURF1, KDM1A, TMEM131, OSBPL3, SPG11, EIF4B, TMX2P1, NCOA2, TANC2, ARFGEF2, PSEN1, HNRNPA1P49, HSPA8, LMTK2, RAPGEF2, NUTM2G, RASA1,
ZFYVE9, ZSCAN20, SLC71A1, MTMR10, ARHGEF12, MTMR4, CAPN2, ZSCAN26, COPB1, ATE1, STX6, DNMBP, UBR5, MEF2A, PCF11, ZNF740, OCRL, HIPK1, MKRN1, CLTC, ERLIN1, DCAF12, FAN1, INTS3, DYRK1A,
AMFR, RBM12, RAF1, ARIH1, PIK3R4, ATXN7, LRRC37A16P, NCKAP1, EPS8, USP30, TFRC, HERC2P2, ATP6V1C1, LL22NC03-80A10.6, AP5M1, ETF1, TAOK1, WDR37, ARCN1, PPP6R3, TRIP12, SCAF8, CCDC93, RC3H2, GOLM2,
MAP2K4, GTPBP2, LARP4B, CDK13, SGPL1, UBQLN1, SACM1L, ACBD3, FAM149B1, RP11-468E2.1, SNRK, NNT, EXOC6B, RABEP1, EFL1, SMG1P2, MCCC2, PKP4, FAM120A, CRAMP1, WDR7, TPP2, STARD13, RPRD1A, RPS6KC1,
HEATR5A, EIF2S3, APPL2, TNKS, ZNF12, NSUN2, FAM220A, RANBP9, KLHL12, SIN3A, LRRC37A17P, UBP1, PAK2, NPEPPS, ANKRD20A19P, ANKIB1, RELCH, NFX1, RIPK1, GIT2, RGL1, USP54, RAB3GAP2, ALS2, DHX32
